# KDR (kinase insert domain receptor)

Organism: Homo sapiens
Source: KEA3, STRING.bind library
Content: physical partners from STRING

Interacting proteins (120):
- PLCG2 (phospholipase C gamma 2)
- SDCBP (syndecan binding protein)
- ROCK1 (Rho associated coiled-coil containing protein kinase 1)
- NRP2 (neuropilin 2)
- MYOF (myoferlin)
- SP1 (Sp1 transcription factor)
- PLAUR (plasminogen activator, urokinase receptor)
- VTN (vitronectin)
- IQGAP1 (IQ motif containing GTPase activating protein 1)
- SHC2 (SHC adaptor protein 2)
- VEGFB (vascular endothelial growth factor B)
- GRB2 (growth factor receptor bound protein 2)
- HSP90AB1 (heat shock protein 90 alpha family class B member 1)
- ANOS1 (anosmin 1)
- PTPRQ (protein tyrosine phosphatase receptor type Q)
- NHERF1 (NHERF family PDZ scaffold protein 1)
- CTNNA1 (catenin alpha 1)
- DOCK5 (dedicator of cytokinesis 5)
- PDGFB (platelet derived growth factor subunit B)
- PLCG1 (phospholipase C gamma 1)
- EFNB2 (ephrin B2)
- ENG (endoglin)
- PIK3CA (phosphatidylinositol-4,5-bisphosphate 3-kinase catalytic subunit alpha)
- TMEM204 (transmembrane protein 204)
- PTK2B (protein tyrosine kinase 2 beta)
- HSP90AA1 (heat shock protein 90 alpha family class A member 1)
- SRC (SRC proto-oncogene, non-receptor tyrosine kinase)
- GREM1 (gremlin 1, DAN family BMP antagonist)
- PDCL3 (phosducin like 3)
- FRK (fyn related Src family tyrosine kinase)
- BCAR1 (BCAR1 scaffold protein, Cas family member)
- DCN (decorin)
- VEGFD (vascular endothelial growth factor D)
- A1BG-AS1 (A1BG antisense RNA 1)
- DOCK3 (dedicator of cytokinesis 3)
- DOCK4 (dedicator of cytokinesis 4)
- PRKACA (protein kinase cAMP-activated catalytic subunit alpha)
- NCK2 (NCK adaptor protein 2)
- AXL (AXL receptor tyrosine kinase)
- RHOA (ras homolog family member A)
- LGALS3 (galectin 3)
- SHB (SH2 domain containing adaptor protein B)
- CRKL (CRK like proto-oncogene, adaptor protein)
- CBL (Cbl proto-oncogene)
- CD2AP (CD2 associated protein)
- MCAM (melanoma cell adhesion molecule)
- ERBB4 (erb-b2 receptor tyrosine kinase 4)
- PDCD10 (programmed cell death 10)
- PTK2 (protein tyrosine kinase 2)
- HSPB6 (heat shock protein family B (small) member 6)
- LCT (lactase)
- DNM2 (dynamin 2)
- GRAPL (GRB2 related adaptor protein like)
- GRAP (GRB2 related adaptor protein)
- CDH5 (cadherin 5)
- PXN (paxillin)
- FLT1 (fms related receptor tyrosine kinase 1)
- NCK1 (NCK adaptor protein 1)
- SHC3 (SHC adaptor protein 3)
- NRP1 (neuropilin 1)
- PTPRB (protein tyrosine phosphatase receptor type B)
- KIDINS220 (kinase D interacting substrate 220)
- LCTL (lactase like)
- PTPN13 (protein tyrosine phosphatase non-receptor type 13)
- PGF (placental growth factor)
- EPN1 (epsin 1)
- YES1 (YES proto-oncogene 1, Src family tyrosine kinase)
- EPN2 (epsin 2)
- CXCL8 (C-X-C motif chemokine ligand 8)
- EGFR (epidermal growth factor receptor)
- EPN3 (epsin 3)
- PDGFA (platelet derived growth factor subunit A)
- ITGB3 (integrin subunit beta 3)
- PIK3CB (phosphatidylinositol-4,5-bisphosphate 3-kinase catalytic subunit beta)
- CBLC (Cbl proto-oncogene C)
- PIK3CD (phosphatidylinositol-4,5-bisphosphate 3-kinase catalytic subunit delta)
- VEGFA (vascular endothelial growth factor A)
- PIK3R2 (phosphoinositide-3-kinase regulatory subunit 2)
- ERBB2 (erb-b2 receptor tyrosine kinase 2)
- PIK3R1 (phosphoinositide-3-kinase regulatory subunit 1)
- DOCK2 (dedicator of cytokinesis 2)
- PECAM1 (platelet and endothelial cell adhesion molecule 1)
- GRAP2 (GRB2 related adaptor protein 2)
- PIK3R3 (phosphoinositide-3-kinase regulatory subunit 3)
- CRK (CRK proto-oncogene, adaptor protein)
- CBLB (Cbl proto-oncogene B)
- IQSEC1 (IQ motif and Sec7 domain ArfGEF 1)
- KL (klotho)
- FABP1 (fatty acid binding protein 1)
- DOCK1 (dedicator of cytokinesis 1)
- NPHS1 (NPHS1 adhesion molecule, nephrin)
- SHC1 (SHC adaptor protein 1)
- PPP4R3A (protein phosphatase 4 regulatory subunit 3A)
- LRRK1 (leucine rich repeat kinase 1)
- ERBB3 (erb-b2 receptor tyrosine kinase 3)
- BSG (basigin (Ok blood group))
- FYN (FYN proto-oncogene, Src family tyrosine kinase)
- RNF121 (ring finger protein 121)
- LRRK2 (leucine rich repeat kinase 2)
- ATR (ATR checkpoint kinase)
- ITGAV (integrin subunit alpha V)
- CD47 (CD47 molecule)
- ENTHD1 (ENTH domain containing 1)
- CDC42 (cell division cycle 42)
- KLB (klotho beta)
- VEGFC (vascular endothelial growth factor C)
- PIK3CG (phosphatidylinositol-4,5-bisphosphate 3-kinase catalytic subunit gamma)
- SHC4 (SHC adaptor protein 4)
- ELMO1 (engulfment and cell motility 1)
- FLRT3 (fibronectin leucine rich transmembrane protein 3)
- WNT1 (Wnt family member 1)
- ELMO2 (engulfment and cell motility 2)
- PAK2 (p21 (RAC1) activated kinase 2)
- CADM4 (cell adhesion molecule 4)
- HSPG2 (heparan sulfate proteoglycan 2)
- CAV1 (caveolin 1)
- CTNNB1 (catenin beta 1)
- RPS27A (ribosomal protein S27a)
- SH2D2A (SH2 domain containing 2A)
- FLT4 (fms related receptor tyrosine kinase 4)
